Organism: Homo sapiens
Source: CellMarker 2.0
Tissue: Embryo
Condition: normal

Marker genes (9):
- BRACHYURY: experiment (PMID 31722692)
- Brachyury: experiment (PMID 34848733)
- EOMES (eomesodermin): review (PMID 34848733)
- FOXA2 (forkhead box A2): experiment (PMID 31722692)
- GATA6 (GATA binding protein 6): experiment (PMID 34848733)
- GBX2 (gastrulation brain homeobox 2): experiment (PMID 34848733)
- MIXL1 (Mix paired-like homeobox): review (PMID 34848733)
- PDGFRA (platelet derived growth factor receptor alpha): review (PMID 34848733)
- SOX17 (SRY-box transcription factor 17): experiment (PMID 31722692)

Cell type: Mesendodermal cell, Embryo
Papers: Single-cell reconstruction of differentiation trajectory reveals a critical role of ETS7 in human cardiac lineage commitment. BMC biology 2019 (PMID 31722692) | Loss of PRC7 subunits primes lineage choice during exit of pluripotency. Nature communications 2021 (PMID 34848733)
